Gfi1b
Mus musculus, miEAA, TransmiR Transcription factors precursor

microRNAs (39):
mmu-mir-6997, mmu-mir-872, mmu-mir-7037, mmu-mir-6928, mmu-mir-7006, mmu-mir-7013, mmu-mir-7049, mmu-mir-5046, mmu-mir-6391, mmu-mir-7030, mmu-mir-6929, mmu-mir-142a, mmu-mir-6935, mmu-mir-5104, mmu-mir-7031, mmu-mir-504, mmu-mir-126a, mmu-mir-5620, mmu-mir-5126, mmu-mir-704, mmu-mir-6996, mmu-mir-6236, mmu-mir-7b, mmu-mir-8115, mmu-mir-3473e,
mmu-mir-335, mmu-mir-7027, mmu-mir-185, mmu-mir-107, mmu-mir-7061, mmu-mir-151, mmu-mir-6541, mmu-mir-6994, mmu-mir-6999, mmu-mir-6984, mmu-mir-3473g, mmu-mir-6912, mmu-mir-6913, mmu-mir-101c
